Organism: Homo sapiens
Source: ChEA3 tissue library, upper GI
Content: genes co-expressed with the factor in samples of this tissue

Co-expressed genes (300):
PYY, AC009313.2, UCMA, RP11-267M23.7, HORMAD2, RP11-505K1.1, KATNBL1P2, OVOS2P, ERICH1, RP11-1046B16.1, PDE6G, SLC22A8, DRD4, TMEM205, HEATR4, RPL27AP, RXYLT1, UBE2FP3, HS3ST5, RRN3P1, AC009967.3, AC093698.1, RPSAP73, NAT14, RPL34,
RP11-589M4.4, LRCH2, SLC25A42, TMCO6, GGCX, ACSBG2, MUTYH, FOXF1, MGMT, AASDH, PI4KAP2, CUEDC2, ACTG1P9, FOXP3, NEK6, RPL36A, ZNF17, RP11-252I14.1, HIF3A, PLPPR1, ZNF724, PBOV1, LIMS3, RPS15A, CALHM1,
RP4-595K12.2, CHCHD7, RP11-25H11.1, WFIKKN1, C1orf167, MAEL, DDX10P1, LGI2, SPIN3, RPS29, RPL3P8, TNFRSF9, PRSS50, DAQB-143M3.10, ANGPT2, PGF, SNRPD1, RP11-365O16.5, CTD-3088G3.8, EXOSC7, CRISPLD1, RPL21P44, NUBP2, CD72, AMD1P4,
TRMT5, TBC1D3I, DISP1, KAAG1, AP000354.2, RPL15, CTD-2245F17.3, RP3-340B19.2, MTF2, TMEM105, ANAPC10P1, RP11-175B9.3, CTD-2562G15.2, SSBP2, MRPL33, ERG, RP11-793K1.1, RPL7P18, EFCAB5, NLRP12, RP11-503N18.5, RP11-79E3.1, RPL23AP41, RPL35A, RP11-114H7.1,
MITD1, SLC35D4, RP11-188I24.1, WDR83, SPACA6, DHFR2, HSBP1L1, RPS18P9, GSTO1, C1orf210, SLC14A2, GOLGA8R, KCNH8, EVA1B, DPH7, CTD-2410N18.1, MLANA, ZNF534, RPL30, SFT2D3, RP11-460I13.6, DDX53, HSP90AB7P, AOX2P, TNNI3,
TIPIN, PPIL3, WNK3, FAUP1, SLC7A14, ZNF253, OGFOD3, AKR7L, ZFP82, RPL18, RPL26P34, RPL9P8, RPL18AP2, GUSBP5, MSI2, AL356053.1, RP11-158N24.1, RPL13AP5, FABP5P11, ST3GAL6, CENPQ, MYO3B, DPEP1, RHEBP1, RMP64,
AL691477.1, MALSU1, OR7E5P, FSCN3, RP11-445N18.3, NFRKB, AC009961.2, ANAPC10, RP11-177C12.4, PDE1B, SNX22, CLK3, RANGRF, BRIX1, LDB2, NGDN, ATP5MC2P3, EIF5A2, RP11-226E21.4, LEPROT, RPS15AP11, RP11-798K23.5, SLC25A26, PEX19, UBXN11,
KARS1P1, NDUFC1, SNURF, GLI2, HMG20B, LRRC18, NFYC, DCC, IGF2BP2, SLC27A5, FBXO22, AK6, CTD-3214H19.12, NUGGC, RPS27, ZNF639, CNDP1, THAP2, DPY19L4, RPL23AP24, RP11-454F8.2, LDHBP2, GOLGA8N, EXOSC3, RPL37,
TMEM168, RPL5P5, RPL11, TMSB4XP4, ZNF135, MDK, NAGA, RP11-104G3.7, ZMYM1, EDARADD, SLC34A2, RNASEH2A, FMO3, ZBED5, AADAT, PTGFR, SLC38A7, GNPAT, ZGRF1, SLC9D1, FYTTD1, CALM1P1, MYRFL, NLGN1, THAP3,
AC007325.2, ARGFXP2, RPL24, MPV17L, ADGRG4, HMGB1P11, ATP5MJ, MTRNR2L12, ZNF483, CTC-458A3.1, GADL1, RPL7AP30, USP49, RP11-613M5.2, NFXL1, RP11-422P24.9, KCND2, BEX3, PPP4R1L, ACSS3, ESF1, TLR5, RP11-40H20.5, HCAR1, POLR1F,
OCEL1, RPL23AP43, P2RY11, CPAMD8, RP11-123M21.2, CAMK1D, FGFBP3, GPR88, RPL26P3, AC098614.1, CHRNA6, RP11-680H20.1, EFCAB3, CEP57L1, UPF3AP3, AGR2, HMGB1P8, HRH4, HYPK, PCDHB2, SPINK9, YTHDC1, TMCO5A, ASIC3, SCN2B,
SCLY, PFDN5, PRSS37, TMEM18, NETO1, PLD3, AHI1, PNN, SLC39A6, RP11-400K9.1, RP11-8J23.1, CTD-2270N23.1, NXNL2, CTB-159G17.3, DDIT3, ZNF559, KMT2E, A1BG, RCCD1, ADGRD2, STRA6, EMILIN3, ZNF774, RPL7, SFXN5

Transcription factor: ZNF610 (zinc finger protein 610)
